Set: extracellular matrix binding
Species: Homo sapiens
Database: Harmonizome dataset GO Molecular Function Annotations 2015
Description: Interacting selectively and non-covalently with a component of the extracellular matrix. (Gene Ontology, GO_0050840)
Link: http://amigo.geneontology.org/amigo/term/GO:0050840
Set type: molecular function

Genes (48):
ACHE, ADAM9, ADGRG1, AGRN, BCAM, BGN, C6orf15, CCN1, CD248, COL11A1, CTSS, DAG1, DCN, DMP1, ECM1, FBLN2, GPC1, ITGA2, ITGA2B, ITGA3, ITGA6, ITGA7, ITGA9, ITGAV, ITGB1,
ITGB3, LACRT, LGALS1, LGALS3, LRRC15, LYPD3, NID1, NTN4, OLFML2A, PLEKHA2, RPSA, SHH, SLIT2, SMOC1, SPARC, SPOCK2, SPP1, SSC5D, TGFBI, THBS1, TINAGL1, VEGFA, VTN
